# cellular response to L-arginine

Organism: Aspergillus nidulans FGSC A4
Source: Gene Ontology annotations
Aspect: biological process
Evidence codes: IBA biological aspect of ancestor; IEA electronic annotation

Any process that results in a change in state or activity of a cell (in terms of movement, secretion, enzyme production, gene expression, etc.) as a result of a L-arginine stimulus.

Genes annotated directly (2):
- hulA: involved in, IEA
- ANIA_08181 (ACT domain-containing protein): involved in, IBA

Identifier: GO:1903577
Parent terms: is a cellular response to amino acid stimulus; is a cellular response to nitrogen compound; is a cellular response to oxygen-containing compound; is a response to L-arginine
